glutathione binding
Arabidopsis thaliana, Gene Ontology annotations

Binding to glutathione; a tripeptide composed of the three amino acids cysteine, glutamic acid and glycine.

Identifier: GO:0043295
Parent terms: is a anion binding; is a modified amino acid binding; is a oligopeptide binding; is a sulfur compound binding
Aspect: molecular function
Evidence codes: IBA biological aspect of ancestor; IDA direct assay; ISS sequence or structural similarity

Genes annotated directly (12):
- DHAR2 (dehydroascorbate reductase 2): enables, IDA PMID:15159623
- GSH2 (glutathione synthetase 2): enables, ISS
- GSTF10 (glutathione S-transferase PHI 10): enables, IDA PMID:15159623; IBA
- GSTF2 (glutathione S-transferase PHI 2): enables, IDA PMID:15159623; IBA
- GSTF6 (glutathione S-transferase 6): enables, IDA PMID:15159623; IBA
- GSTF7 (glutathione S-transferase 7): enables, IDA PMID:15159623; IBA
- GSTF8 (glutathione S-transferase phi 8): enables, IDA PMID:15159623; IBA
- GSTF9 (glutathione S-transferase PHI 9): enables, IDA PMID:15159623; IBA
- GSTU19 (glutathione S-transferase TAU 19): enables, IDA PMID:15159623
- GSTU20 (glutathione S-transferase TAU 20): enables, IDA PMID:28223489
- GSTU24 (glutathione S-transferase TAU 24): enables, IDA PMID:15159623
- GSTU5 (glutathione S-transferase tau 5): enables, IDA PMID:15159623

Genes annotated directly: enables, IBA (7):
- ATGSTF13 (Glutathione S-transferase family protein)
- GSTF11 (glutathione S-transferase F11)
- GSTF12 (glutathione S-transferase phi 12)
- GSTF14 (glutathione S-transferase (class phi) 14)
- GSTF3 (glutathione S-transferase F3)
- GSTF4 (glutathione S-transferase F4)
- GSTF5 (glutathione S-transferase (class phi) 5)
